Organism: Mus musculus
Source: Gene Ontology annotations
Aspect: biological process
Evidence codes: IBA biological aspect of ancestor; IGI genetic interaction; IMP mutant phenotype

Genes annotated directly (8):
- Bgn (biglycan): acts upstream of or within, IGI with Epyc PMID:19932218
- Enpp1 (ectonucleotide pyrophosphatase/phosphodiesterase 1): involved in, IMP PMID:22359666; IMP (part of adult walking behavior) PMID:22927960; IMP PMID:28402956
- Epyc (epiphycan): acts upstream of or within, IGI with Bgn PMID:19932218 | involved in, IBA
- Gusb (glucuronidase, beta): acts upstream of or within, IMP PMID:31974587
- Ift80 (intraflagellar transport 80): acts upstream of or within, IMP PMID:26098911
- Ogn (osteoglycin): involved in, IBA
- Optc (opticin): involved in, IBA
- Pbxip1 (pre B cell leukemia transcription factor interacting protein 1): acts upstream of or within, IMP PMID:30659184

Further genes annotated to more specific terms (1):
Dspp

GO term: articular cartilage development
The process whose specific outcome is the progression of articular cartilage over time, from its formation to the mature structure.
Identifier: GO:0061975
Synonyms: articular cartilage of joint development
Parent terms: is a cartilage development
Child terms with annotated genes: temporomandibular joint articular cartilage development (1)
